Organism: Rattus norvegicus
Source: Gene Ontology annotations
Aspect: biological process
Evidence codes: ISO sequence orthology

Genes annotated directly (2):
- Zeb1 (zinc finger E-box binding homeobox 1): acts upstream of or within, ISO
- Shh (sonic hedgehog signaling molecule): acts upstream of or within, ISO

Further genes annotated to more specific terms (46):
- Arhgap5 (Rho GTPase activating protein 5)
- Asz1 (ankyrin repeat, SAM and basic leucine zipper domain containing 1)
- Bmp4 (bone morphogenetic protein 4)
- Bmpr1a (bone morphogenetic protein receptor type 1A)
- Chrd (chordin)
- Ctnnb1 (catenin beta 1)
- Ctnnbip1 (catenin, beta-interacting protein 1)
- Fbxw4 (F-box and WD repeat domain containing 4)
- Fgf9 (fibroblast growth factor 9)
- Fgfr1 (Fibroblast growth factor receptor 1)
- Fgfr2 (fibroblast growth factor receptor 2)
- Foxf1 (forkhead box F1)
- Foxp1 (forkhead box P1)
- Foxp2 (forkhead box P2)
- Gas1 (growth arrest-specific 1)
- Hmgb1 (high mobility group box 1)
- Ihh (Indian hedgehog signaling molecule)
- Irs1 (insulin receptor substrate 1)
- Irs2 (insulin receptor substrate 2)
- Isl1 (ISL LIM homeobox 1)
- Kdr (kinase insert domain receptor)
- Lmna (lamin A/C)
- Lrp5 (LDL receptor related protein 5)
- Lrp6 (LDL receptor related protein 6)
- Mir143 (microRNA 143)
- Mir31 (microRNA 31)
- Myc (MYC proto-oncogene, bHLH transcription factor)
- Mycn (MYCN proto-oncogene, bHLH transcription factor)
- Nfib (nuclear factor I/B)
- Pdgfa (platelet derived growth factor subunit A)
- Phf14 (PHD finger protein 14)
- Prrx1 (paired related homeobox 1)
- Prrx2 (paired related homeobox 2)
- Ptn (pleiotrophin)
- Shox2 (SHOX homeobox 2)
- Six1 (SIX homeobox 1)
- Smo (smoothened, frizzled class receptor)
- Sox9 (SRY-box transcription factor 9)
- Syne1 (spectrin repeat containing nuclear envelope protein 1)
- Tbx1 (T-box transcription factor 1)
- Tbx18 (T-box transcription factor 18)
- Tgfbr2 (transforming growth factor, beta receptor 2)
- Vegfa (vascular endothelial growth factor A)
- Wnt11 (Wnt family member 11)
- Wnt2 (Wnt family member 2)
- Wnt5a (Wnt family member 5A)

GO term: regulation of mesenchymal cell proliferation
Any process that modulates the frequency, rate or extent of mesenchymal cell proliferation. A mesenchymal cell is a cell that normally gives rise to other cells that are organized as three-dimensional masses, rather than sheets.
Identifier: GO:0010464
Parent terms: is a regulation of cell population proliferation
Regulates: regulates mesenchymal cell proliferation
Child terms with annotated genes: positive regulation of mesenchymal cell proliferation (39); negative regulation of mesenchymal cell proliferation (9); regulation of metanephric cap mesenchymal cell proliferation (1)
